Alternating Hemiplegia and Hemiplegic Migraine
Homo sapiens, PanelApp Australia gene panels (green: diagnostic grade; amber: borderline; red: low evidence)

This panel was developed and is maintained by VCGS. It is a consensus panel used by RMH. Please also refer to the Episodic Ataxia and Paroxysmal Dyskinesia panels.

Parent terms: is a Neurology and neurodevelopmental disorders

Genes on the panel (18):
- ATP1A2 (ATPase Na+/K+ transporting subunit alpha 2): green, (monoallelic; Alternating hemiplegia of childhood 1, MIM# 104290) PMID:24097848 PMID:21352219
- ATP1A3 (ATPase Na+/K+ transporting subunit alpha 3): green, (monoallelic; ATP1A3-associated neurological disorder, MONDO:0700002)
- ATP1A4 (ATPase Na+/K+ transporting subunit alpha 4): red, (monoallelic; Hemiplegic migraine) PMID:32549268
- CACNA1A (calcium voltage-gated channel subunit alpha1 A): green, (monoallelic; Migraine, familial hemiplegic, 1, MIM# 141500)
- CACNB4 (calcium voltage-gated channel auxiliary subunit beta 4): amber, (monoallelic; Episodic ataxia, type 5, MIM#613855) PMID:10762541 PMID:9628818
- CLDN5 (claudin 5): amber, (monoallelic; alternating hemiplegia, MONDO:0016210, CLDN5-related)
- CST3 (cystatin C): green, (monoallelic; Leukodystrophy, adult-onset, autosomal dominant, without amyloid angiopathy, MIM#621214) PMID:38489591
- KCNA1 (potassium voltage-gated channel subfamily A member 1): amber, (monoallelic; Episodic ataxia/myokymia syndrome, MIM# 160120) PMID:25642194
- KCNK18 (potassium two pore domain channel subfamily K member 18): green, (monoallelic; {Migraine, with or without aura, susceptibility to, 13}, MIM# 613656) PMID:20871611 PMID:32394190
- NOTCH3 (notch receptor 3): amber, (monoallelic; Cerebral arteriopathy with subcortical infarcts and leukoencephalopathy 1 MIM#125310) PMID:22250206 PMID:10356105
- PNKD (PNKD metallo-beta-lactamase domain containing): red, (monoallelic; Paroxysmal nonkinesigenic dyskinesia 1, MIM# 118800)
- PRRT2 (proline rich transmembrane protein 2): green, (monoallelic; PRRT2-associated paroxysmal movement disorder MONDO:0100556) PMID:22101681 PMID:22744660
- RHOBTB2 (Rho related BTB domain containing 2): green, (monoallelic; Developmental and epileptic encephalopathy 64	618004; Alternating hemiplegia) PMID:33504645
- SCN1A (sodium voltage-gated channel alpha subunit 1): green, (monoallelic; Migraine, familial hemiplegic, 3, MIM# 609634) PMID:31904117 PMID:30498473
- SCN2A (sodium voltage-gated channel alpha subunit 2): green, (monoallelic; Alternating hemiplegia of childhood MONDO:0016241, SCN2A-related) PMID:38097767
- SLC1A3 (solute carrier family 1 member 3): green, (monoallelic; Hemiplegic migraine) PMID:32754645 PMID:16116111
- SLC2A1 (solute carrier family 2 member 1): green, (monoallelic; Hemiplegic migraine) PMID:25440161 PMID:24824604
- SLC4A4 (solute carrier family 4 member 4): green, (biallelic; Renal tubular acidosis, proximal, with ocular abnormalities MIM#604278; hemiplegic migraine) PMID:20798035 PMID:33439394
